Transcription factor: JUNB (JunB proto-oncogene, AP-1 transcription factor subunit) (part 3 of 4)
Species: Homo sapiens
Database: UniBind robust binding sites
Method: ChIP-seq peaks with a well-placed motif match, within 1000 bases of a transcription start site; from most of the collection's experiments

Genes with a site, most supported first, continued:
ENSG00000287699, GTF2I, CCL26, HSPB1, ENSG00000289996, RPL7P30, PDAP1, BUD31, ZSCAN25, TRIM56, AC005086.2, DNAJC2, PSMC2, ENSG00000242154, RNU6-1322P, LOC105375440, COG5, LOC100421901, ENSG00000226965, ZNF277-AS1, MIR6132, RNA5SP240, RNA5SP241, NDUFA5, RNU6-11P,
LOC100420864, ENSG00000280828, FLNC, ENSG00000242162, AHCYL2, MIR6133, AKR1B10, AC083862.2, ENSG00000289600, LOC105375523, CREB3L2, RNU6-1272P, OR9A4, TRBV7-3, PRSS2, TPK1, ENSG00000214035, ENSG00000217825, INSIG1, INSIG1-DT, ENSG00000289418, FAM87A, LOC105379224, RP1L1, C8orf74,
DEFB134, RPL10AP11, LOC100128993, AC068880.3, CSGALNACT1, C8orf58, BIN3, TNFRSF10B-AS1, AC100861.2, AC108449.2, AC084262.1, LINC02209, DCTN6, DCTN6-DT, ENSG00000219491, LINC01605, AC067817.1, RPL7AP80, DKK4, CHRNB3, ENSG00000286554, ENSG00000290028, ENSG00000289275, ENSG00000253702, RP1,
SNORA1B, AC104232.2, AC084082.1, EYA1, PKIA-AS1, IL7, ENSG00000285744, MRPS28, LOC105375924, ENSG00000253677, PARAIL, OSGIN2, FLJ46284, AC010834.1, AC084346.1, RNF19A, AP003472.2, RPS20P23, ENSG00000202360, AP003469.3, ZNF706, LOC124901995, ENSG00000253633, ENSG00000253320, AC025370.1,
AC025370.2, ENSG00000253997, OXR1, ENSG00000253434, AC084114.1, MAL2, ENSG00000244642, AC037486.1, NDUFB9, TATDN1, LOC105375750, AC100822.1, ENSG00000254255, AF228727.1, ENSG00000254313, RNU6-144P, ARC, ENSG00000289411, JRK, MINCR, SPATC1, DOCK8, AL158832.1, RNU6-1073P, ENSG00000224092,
PLGRKT, AL513412.1, ENSG00000214121, ENSG00000288876, NFIB, LINC03041, FOCAD, ENSG00000287551, UBE2R2-AS1, ATOSB, CCDC107, RMRP, GNE, ENSG00000288571, DCAF10, ENSG00000288771, TJP2, LOC124902178, MAMDC2, KLF9, ANXA1, GNA14-AS1, RPS20P25, SLC28A3-AS1, ENSG00000288903,
MIR4289, ENSG00000229694, AL158071.4, PAICSP2, IPPK, NINJ1, PTCH1, LOC158434, AL359710.1, LOC100288416, ZNF483, RNU6-1013P, FAM225A, PDCD2P1, TLR4, ENSG00000285082, ENSG00000270917, PSMD5, ZBTB6, ENSG00000227068, AL356309.2, ZBTB43, SLC27A4, URM1, AL158151.4,
FUBP3, PAEPP1, ENSG00000290889, DIPK1B, ARSL, BX842570.1, ENSG00000287171, SHROOM2, PIR, ACE2, EIF1AX, RPS6KA3, PHEX, KLHL15, TAB3, BCOR, KDM6A, ENSG00000270069, CHST7, PRICKLE3, UBQLN2, FAAH2, ZXDA, HEPH, RNU6-394P,
OGT, KAT7P1, LOC101928335, ALG13, RPL39, LOC107985694, RHOXF1P2, LAMP2, MTCO1P53, MTND4LP1, MTND4P24, XPNPEP2, UTP14A, FIRRE, ENSG00000290806, FHL1, LINC00632, ENSG00000232725, PLEKHN1, AL645608.1, AGRN, SCNN1D, LINC01770, ENSG00000233542, PANK4,
TNFRSF14, ENSG00000238164, MIR4252, PLEKHG5, RNU1-8P, PARK7, ENSG00000227634, RNU6-304P, ENSG00000232663, SLC2A5, RNA5SP40, LZIC, AL357140.2, PGD, PEX14, ENSG00000238199, TMEM51, TMEM51-AS1, EFHD2, LOC124903852, CELA2A, CASP9, ENSG00000270620, AL109627.1, CPLANE2,
MST1L, PADI1, PADI4, KLHDC7A, AL137127.1, EMC1-AS1, SLC66A1, AKR7A2, ENSG00000284710, MUL1, EIF4G3, CDC42, ID3, HMGCL, AL445648.1, PDIK1L, SH3BGRL3, FGR, ENSG00000233975, AL020997.2, ENSG00000238231, ENSG00000289576, ENSG00000270605, TRNAU1AP, AL161638.2,
LOC400748, EEF1A1P46, TINAGL1, DCDC2B, EIF3I, TMEM234, ZBTB8A, AL662907.3, LOC100422287, ZMYM6, ENSG00000271741, SFPQ, PSMB2, C1orf216, ADPRS, LSM10, MRPS15, AIRIM, CDCA8, RRAGC-DT, AKIRIN1, NDUFS5, HPCAL4, LINC02811, MFSD2A,
RLF, TMCO2, ENSG00000213172, ENSG00000290111, ZNF684, NFYC, ENSG00000272145, MIR30E, RIMKLA, CCDC30, AC098484.2, SLC2A1-DT, HYI, HYI-AS1, RNU6-369P, RNU5F-1, SNORD46, SNORD38A, PTCH2, LINC01144, ENSG00000232467, ENSG00000225779, ENSG00000290081, PDZK1IP1, ENSG00000225762,
ENSG00000290466, ENSG00000291246, CDKN2C, OSBPL9, RNA5SP48, TXNDC12, BTF3L4, ENSG00000230138, NDC1, AL353681.1, ENSG00000260971, PLPP3, DAB1-AS1, OMA1, AL035411.3, LOC101926907, ENSG00000228121, NFIA-AS1, ENSG00000286429, CACHD1, RNU6-1176P, AC119800.1, IL23R, LINC01758, ANKRD13C,
ANKRD13C-DT, LINC03102, ZRANB2, RNU4ATAC8P, LRRIQ3, FPGT, FPGT-TNNI3K, ENSG00000181227, AC092813.1, AC104458.1, ENSG00000288543, DNAJB4, AC103591.3, ENSG00000227556, IFI44, RN7SKP247, LINC01361, SAMD13, ENSG00000240520, ENSG00000284882, CTBS, LINC01555, DNAI3, CCN1, CLCA4-AS1,
ENSG00000267561, GBP1, ENSG00000234518, GBP4, AC099063.4, ENSG00000284637, GBP6, LRRC8B, AL596214.1, ENSG00000287372, ENSG00000229201, RN7SL692P, RN7SKP123, LINC01787, UBE2WP1, LINC01776, PLPPR5, AGL, SLC71A1, ENSG00000288826, DBT, ENSG00000230287, ENSG00000230946, LOC101928334, ENSG00000225938,
VAV3-AS1, AL359258.2, SLC25A24, ENSG00000280186, EEIG2, MYBPHL, CSF1, SLC6A17, SLC16A4, LAMTOR5, LAMTOR5-AS1, LRIF1, AL360270.3, UBE2FP3, DDX20, LOC101928718, ENSG00000226419, LRIG2, LRIG2-DT, PHTF1, DENND2C, NRAS, ATP1A1, MIR548AC, CD101,
VTCN1, SEC22B, AL592494.1, AC239800.2, RNVU1-15, LIX1L-AS1, RBM8A, ENSG00000280778, ENSG00000289565, HJV, LOC124904613, ENSG00000180867, LOC128071544, AC241644.3, RNVU1-7, RNVU1-27, ENSG00000206828, LINC00869, H2AC20, H2BC21, MTMR11, ANP32E, C1orf54, RN7SL473P, RN7SL600P,
ENSA, LOC112268239, ARNT, PSMD4, PI4KB, AL391069.3, PSMB4, RNY4P25, C2CD4D, ENSG00000234614, CCDST, FLG-AS1, LCE3E, LCEP1, KPRP, SPRR1A, SPRR3, S100A9, S100A5, S100A14, ILF2, ENSG00000235015, LOC101928059, SLC39A1, MIR6737,
UBAP2L, LTAP1, HAX1, UBE2Q1-AS1, UBE2Q1, ADAR, KCNN3, AL451085.1, FLAD1, DCST1-AS1, SCAMP3, MSTO1, KHDC4, ARHGEF2, ARHGEF2-AS1, AL365181.4, AL590666.3, NTRK1, SH2D2A, INSRR, FCRL5, FCRL4, FCRL2, CD1D, SPTA1,
MNDA, CADM3, DUSP23, LINC01133, AL121985.1, LY9, NECTIN4, AL592295.4, AL592295.5, SH2D1B, UQCRBP2, DDR2, RGS5-AS1, RGS5, UCK2, FMO9P, STYXL2, LINC01363, TIPRL, ATP1B1, FIRRM, NTMT2, TNFSF4, ZBTB37, GAS5,
RABGAP1L-AS1, SCARNA3, C1orf220, FAM20B, ENSG00000232750, STX6, IER5, ENSG00000289589, LINC00272, AL354953.1, NCF2, ENSG00000289581, PRG4, TPR, ODR4, AL691515.2, AL136987.1, CDC73, ENSG00000221879, ATP6V1G3, LOC124904478, PTPRC, LINC00862, INAVA, TMEM9,
TNNT2, ENSG00000286600, PHLDA3, CSRP1, CSRP1-AS1, RNU6-501P, ARL8A, LGR6, PPP1R12B, ENSG00000228288, AC098934.4, KLHL12, TMEM183A, LINC01353, ZC3H11A, ZBED6, LINC00303, SOX13, REN, PPP1R15B, ENSG00000288934, RBBP5, LEMD1, NUCKS1, RASSF5,
FCAMR, C4BPB, AL137789.2, CD34, LINC01696, MIR205HG, HSD11B1-AS1, C1orf74, SYT14, LINC00467, ENSG00000287033, ENSG00000233626, PPP2R5A, SNORA16B, ENSG00000237980, NSL1, TATDN3, FLVCR1, FLVCR1-DT, PTPN14, AL358452.1, LINC00210, TGFB2, ENSG00000232480, LYPLAL1,
LYPLAL1-DT, BPNT1, XRCC6P3, ENSG00000231529, LINC02257, AL513314.1, AL359979.1, SEPTIN7P13, DEGS1, WDR26, LBR, ACBD3, PARP1, RPS18P3, ENSG00000287205, ENSG00000280157, AL136379.1, IBA57, AL670729.2, H2BC27P, RNU6-180P, TSNAX, TSNAX-DT, TSNAX-DISC1, ENSG00000287856,
SIPA1L2, AL663058.2, ENSG00000289057, AL160408.3, AL732292.2, ENSG00000235674, ERO1B, LOC105373223, KMO, TUBB8P6, ENSG00000226750, AL590483.1, ENSG00000225401, AL645465.1, COX20, BX323046.2, DRC8, ENSG00000272195, ENSG00000238224, AL390728.5, NLRP3, OR2T4, ENSG00000276520, SH3BP5L, MIR3124,
ZNF692, ZNF692-DT, LINC00200, ADARB2, AL355597.1, ENSG00000289882, AKR1C4, ENSG00000291045, TUBAL3, ENSG00000205488, AL732437.1, LOC105376381, TASOR2, ENSG00000240180, FBH1, IL2RA, RPL32P23, PFKFB3, LOC107984202, TAF3, LINC02676, AC044784.1, CELF2-AS2, UPF2, ENSG00000289395,
MIR4481, ENSG00000235763, AL355870.1, DCLRE1C, ENSG00000237470, PTER, VIM-AS1, STAM, STAM-DT, SLC39A12, MLLT10, ENSG00000279631, AL158211.3, ENSG00000223928, ENSG00000277563, ENSG00000290434, RNU6-946P, ACBD5, AL160291.1, RAB18, ENSG00000232624, RPL21P93, ENSG00000288874, LOC105376478, ENSG00000289898,
AL359546.1, LOC124906892, ENSG00000237797, EPC1, AL121748.1, AL353600.1, ENSG00000288987, PARD3, ZNF25, BMS1, SNORD3J, ZNF239, AL450326.3, ENSG00000223910, LOC124902534, ALOX5, LOC102724323, WDFY4, VSTM4, ASAH2, ENSG00000227121, LOC124900300, ENSG00000223841, CISD1, FAM13C,
ADO, TATDN1P1, MRPL35P2, LOC124902439, HNRNPH3, PBLD, SLC25A16, HKDC1, LOC101928994, TACR2, LOC124902444, PPA1, EIF4EBP2, ADAMTS14, CHST3, DDIT4-AS1, NUDT13, DNAJC9, DNAJC9-AS1, ENSG00000288559, MRPS16, ENSG00000227540, RNU6-833P, ANXA7, SYNPO2L,
ENSG00000232342, AC063962.1, AC018511.5, VDAC2, RNA5SP321, ZMIZ1-AS1, SH2D4B, AC010157.1, GHITM, AL603756.1, CCSER2, BMPR1A, AC067750.1, AGAP11, SHLD2, GLUD1, MINPP1, MIR4678, ENSG00000286445, LOC105378415, RNLS, ENSG00000289952, STAMBPL1, ENSG00000275693, LIPA,
MIR107, ENSG00000280560, RPP30, PCGF5, HECTD2, PPP1R3C, FGFBP3, FGFBP3-AS1, BTAF1, CPEB3, IDE, RPL11P4, ENSG00000232805, PLCE1, PLCE1-AS2, ALDH18A1, TM9SF3, RNU6-1274P, ARHGAP19, ARHGAP19-SLIT1, ABCC2, ERLIN1, CHUK, ENSG00000227492, LBX1-AS1,
KCNIP2-AS1, LDB1, RPS15AP29, MIR1307, COL17A1, MIR4482, LINC02620, ADD3, ADD3-AS1, LOC105378482, DUSP5, MIR548E, GPAM, AL157786.1, MIR4295, HABP2, NRAP, NHLRC2, DCLRE1A, ENSG00000273904, PNLIPRP3, HSPA12A, SHTN1, AC023283.1, MIR3663,
RAB11FIP2, CASC2, PRDX3, ENSG00000228485, INPP5F, FAM24B, C10orf88B, PSTK, ENSG00000270902, AL357127.1, PWWP2B, ENSG00000224758, ENSG00000289039, ENSG00000289633, BET1L, RIC8A, MIR6743, PTDSS2, SLC25A22, CHID1, PRADX, TSSC4, KCNQ1OT1, CARS1, AC108448.3,
RHOG, RRM1, AC113331.1, HBD, ENSG00000229988, ENSG00000290652, RRP8, ILK, TAF10, TPP1, MRPL17, OR6A2, RNU6-943P, RNF141, LYVE1, CTR9, ENSG00000254680, TEAD1, LINC00958, COPB1, SOX6, ENSG00000255448, SAA2, HPS5, GTF2H1,
ENSG00000256282, NAV2-AS3, ENSG00000254456, KIF18A, METTL15, QSER1, FBXO3, AC113192.3, NAT10, ENSG00000254708, AL137224.1, ENSG00000255427, EHF, ENSG00000289526, FJX1, TRIM44, AC090692.1, ENSG00000255109, CD82, PEX16, AC024475.1, ENSG00000254871, ENSG00000255007, CHRM4, AC090589.2,
PACSIN3, AP000781.1, ENSG00000254979, ENSG00000290827, RNU6-899P, ENSG00000255299, ZFP91, ENSG00000255073, MPEG1, OR5A2, OR4D11, MS4A4A, MS4A4E, MS4A5, CCDC86, AP000777.2, TMEM109, DDB1, LINC02733, NXF1, STX5, STX5-DT, WDR74, LGALS12, ATL3,
RTN3, COX8A, ENSG00000256100, RPS6KA4, SLC22A11, SYVN1, CAPN1, CAPN1-AS1, MASCRNA, EHBP1L1, ENSG00000289339, ENSG00000290026, MIR4690, OVOL1-AS1, BANF1, EIF1AD, CST6, BRMS1, ENSG00000254596, RBM4B, RCE1, ENSG00000179038, RAD9A, IGHMBP2, MRPL21,
AP003071.3, SMIM38, LTO1, AP003555.1, ENSG00000255539, DHCR7, FAM86C1P, ENSG00000291186, RNF121, XNDC1N, XNDC1N-ZNF705EP-ALG1L9P, IL18BP, MIR3165, ANAPC15, ENSG00000256007, PLEKHB1, LOC100421622, KCNE3, LIPT2, RPL36AP38, ENSG00000278879, NEU3, OR2AT4, ENSG00000284722, EMSY-DT,
ENSG00000288538, LINC02728, ENSG00000227097, ANKRD42, TMEM126A, ENSG00000283412, RAB38, CTSC, LOC101929174, ENSG00000280385, ENSG00000278980, ENSG00000279684, ENSG00000279454, CEP295, HEPHL1, AP000786.1, ENSG00000213368, ENSG00000270578, ENSG00000270689, ENSG00000245552, SESN3, CCDC82, ARHGAP42, ARHGAP42-AS1, MMP3,
MMP13, DCUN1D5, ENSG00000204403, CASP4LP, CASP4, CASP1, ENSG00000255221, ENSG00000290797, ENSG00000254433, SLN, ATM, EXPH5, ENSG00000287245, ZC3H12C, ENSG00000290078, MIR4491, RNU2-60P, MIR34BHG, BTG4, MIR34C, MIR34B, ENSG00000254450, CFAP68, FDXACB1, ENSG00000258529,
C11orf52, DIXDC1, TIMM8B, SDHD, ENSG00000255292, TEX12, PTS, AP003170.3, AP000997.3, LINC02703, BUD13, BUD13-DT, SIK3, AP000936.1, FXYD6, IL10RA, TMPRSS4, ENSG00000255163, JAML, MPZL2, ENSG00000280032, IFT46, ENSG00000255422, BCL9L, MIR4492,
RN7SL688P, ENSG00000255121, HMBS, RNF26, SORL1, AP001977.1, JHY, LOC124900305, LINC02727, MIR4493, OR8G2P, OR8B8, ENSG00000229386, OR8Q1P, SLC37A2, TMEM218, AP001007.3, EI24, ENSG00000149557, FOXRED1, SRPRA, TP53AIP1, ENSG00000255188, MIR8052, SNX19,
MIR4697, ENSG00000255327, IQSEC3, NINJ2-AS1, WNT5B, ENSG00000256837, ENSG00000256721, TEAD4, ENSG00000250770, PARP11-AS1, TIGAR, ENSG00000269968, AC125494.2, MLF2, CDCA3, ACSM4, APOBEC1, ENSG00000279865, KLRG1, A2M, LINC02367, AC009533.3, AC009533.4, LOC105369728, ENSG00000291107,
CLEC2D, CLECL1P, CD69, CLEC7A, TMEM52B, KLRC4, ENSG00000255819, KLRC2, ENSG00000255641, MAGOHB, STYK1, SMIM10L1, AC134349.1, RNU7-60P, GPRC5D-AS1, GSG1, ENSG00000289766, ATF7IP, ENSG00000290040, H4C16, WBP11, C12orf60, AC007655.2, PTPRO, STRAP,
DERA, ZKSCAN7P1, PLEKHA5, EEF1A1P4, IAPP, AC007671.1, MIR920, LOC124902897, IRAG2, FAM133GP, RASSF8-AS1, AC023051.1, ENSG00000256640, ENSG00000247903, TM7SF3, ENSG00000256056, AC009509.2, ENSG00000274075, CCDC91, AC022364.1, FAR2-AS1, ERGIC2, ENSG00000226472, ENSG00000290531, AMN1,
AMN1-AS1, ENSG00000252204, AC048344.4, ENSG00000257643, YARS2, AC087588.3, ENSG00000257718, AC079684.1, AC079600.3, TMEM117, AC025253.2, ENSG00000273015, LOC124900322, VDR, KMT2D, RHEBL1, LMBR1L, TUBA1B, ENSG00000258017, BCDIN3D, AQP5-AS1, RACGAP1, SMARCD1, AC008147.1, LARP4,
ATF1, AC008121.2, RNU6-87P, SLC11A2, TFCP2, ATG101, ENSG00000257137, LINC00592, KRT75, KRT6B, ENSG00000257402, TNS2, TNS2-AS1, SP1, ENSG00000285692, ATF7, ATF7-NPFF, SCAT2, ENSG00000289154, PDE1B, MUCL1, OR6U2P, RDH5, RPS26, AC034102.3,
BAZ2A, PTGES3, HSD17B6, COXFA4L2, TSPAN31, CDK4, METTL1, EEF1AKMT3, LRIG3, LRIG3-DT, MON2-AS1, LOC100419700, MIR548C, MIR548Z, LINC02389, LOC105369187, AC107308.1, LLPH, LLPH-DT, ENSG00000225422, AC078777.1, IL26, ENSG00000251301, ENSG00000257336, CNOT2,
PRANCR, ENSG00000258168, RAB21, AC089984.1, ENSG00000257364, E2F7, NAV3, ACSS3, LINC02426, METTL25, CCDC59, ENSG00000286021, DCN, PLEKHG7, ENSG00000257195, ENSG00000257512, PLXNC1, MIR7844, NR2C1, LOC100287148, USP44, AC008149.1, AC007513.1, TMPO, TMPO-AS1,
SLC25A3, APAF1, BLTP3B, ACTR6, ENSG00000257489, GOLGA2P5, AC138360.1, AC063947.1, RNU6-768P, ENSG00000202249, RPL9P24, NUP37, AC026108.1, LINC02401, AC025265.2, HSP90B1, MIR3652, UQCC6, EID3, CRY1, AC078929.1, ENSG00000289344, RPL17P38, AC126177.3, CMKLR1,
ENSG00000256262, LINC01486, ATP2A2, ENSG00000289311, SH2B3, ALDH2, ENSG00000258373, TRAFD1, RPL6, PTPN11, MIR6762, ENSG00000257359, TBX3, MAP1LC3B2, AC026367.2, LOC105370024, PRKAB1, PXN, SRSF9, AC069209.1, AC069209.2, ANAPC5, RHOF, LINC01089, DIABLO,
ZCCHC8, CCDC62, ENSG00000280138, VPS37B, ARL6IP4, SBNO1, SBNO1-AS1, MIR8072, COPS5P2, ENSG00000286092, ENSG00000279087, TMEM132B, ENSG00000256292, LINC02411, ENSG00000279500, ENSG00000279343, ENSG00000279283, AC138466.3, ZNF891, ZNF10, ENSG00000256825, ENSG00000121388, CRYL1, IFT88, LOC105370103,
RPLP1P13, TNFRSF19, C1QTNF9, LINC00463, LINC01053, ENSG00000232162, USP12, ENSG00000230641, RNY1P1, AL136439.1, EIF4A1P7, POMP, ENSG00000289569, SLC7A1, ENSG00000122043, LINC00365, LINC00426, HMGB1, ENSG00000231894, HSPH1, ENSG00000226968, ENSG00000215486, ALG5, EXOSC8, UFM1,
ENSG00000229473, WBP4, DGKH, ENSG00000233259, TNFSF11, ENSG00000226519, TSC22D1, ENSG00000225727, CBY2, ENSG00000235366, LINC00563, RNU2-6P, RB1, ENSG00000223724, CDADC1, ENSG00000288743, SETDB2, PHF11, SPRYD7, MIR3613, TRIM13, ENSG00000277752, DLEU2, ENSG00000275559, ENSG00000276089,
RPS4XP16, INTS6-AS1, MRPS31P5, MIR1297, RN7SKP6, AL159156.1, TBC1D4, COMMD6, LMO7, ACOD1, CLN5, ENSG00000283208, SLAIN1, NDFIP2, NDFIP2-AS1, SPRY2, AL445647.1, BRD7P5, RNY4P27, AL353581.1, MBNL2, AL442067.1, AL442067.2, DOCK9, RN7SKP9,
CLYBL-AS2, ENSG00000270632, NALCN-AS1, ENSG00000227248, MYO16, AL161431.1, RN7SL783P, OR4U1P, EDDM3B, RNASE6, SLC39A2, LOC101929718, OR5AU1, HNRNPC, RPGRIP1, SUPT16H, CHD8, ENSG00000256385, TRAV10, TRDD3, TRAJ50, TRAJ49, TRAJ48, TRAJ44, TRAJ43,
TRAJ35, TRAJ34, TRAJ33, TRAJ20, TRAJ19, TRAJ18, TRAJ13, TRAJ12, TRAJ11, TRAJ10, TRAC, DAD1, HAUS4, MIR4707, DHRS4L2, DHRS4-AS1, DCAF11, NRL, CHMP4A, ENSG00000254692, MDP1, ENSG00000260669, TINF2, ENSG00000289979, LTB4R2,
LTB4R, LOC124903413, STXBP6, RNU11-5P, SCFD1, RPL27P1, HECTD1, HEATR5A, HEATR5A-DT, ENSG00000258474, ENSG00000258897, EAPP, ENSG00000240463, SRP54, ENSG00000258704, PSMA6, AL133304.2, LOC105370460, ENSG00000286464, ENSG00000258998, AL139099.1, KLHDC2, RN7SL2, AL627171.1, ENSG00000282885,
LINC00640, GNG2, FERMT2, AL352979.4, AL365295.1, CNIH1, ENSG00000285774, SOCS4, WDHD1, MAPK1IP1L, AL158801.3, RPL7AP4, ENSG00000271484, LOC101927690, TMEM260, AP5M1, EXOC5, ARID4A, PSMA3-AS1, RPL31P4, DAAM1, L3HYPDH, ENSG00000258764, SLC38A6, PRKCH,
PRKCH-AS1, HIF1A, ENSG00000258777, LOC124900352, MIR548H1, AKAP5, AL139022.2, AL355076.2, MIR625, EIF1AXP2, PALS1, ATP6V1D, ZFYVE26, RPL7AP6, MED6, TTC9, TTC9-DT, ENSG00000259115, ENSG00000258689, ENSG00000259079, RN7SL683P, LOC124903342, RGS6, ENSG00000239544, ZFYVE1,
PSEN1, PAPLN, ACOT2, PTGR2, LOC100419503, ACYP1, ZC2HC1C, TMED10, AL691403.2, JDP2, ENSG00000259319, FLVCR2, AF107885.2, ENSG00000258876, AC016526.2, ESRRB, LINC02289, SPTLC2, TSHR, GTF2A1, GTF2A1-AS1, ENSG00000289442, PSMC1, ENSG00000287663, GPR68,
AL135818.2, CCDC88C, ENSG00000258446, CPSF2, NDUFB1, LINC02287, AL356017.1, LOC124903372, ENSG00000259084, ENSG00000275033, LINC01550, WARS1, WDR25, SNORD114-31, AL355836.4, AL359682.1, ENSG00000259088, ZNF839, AL132801.1, BAG5, ENSG00000270591, MIR4710, ENSG00000279140, CRIP2, IGHV1-45,
IGHVIII-47-1, AC023310.4, NIPA2, TUBGCP5, GABRA5, ENTREP2, ENSG00000259300, AVEN, LOC105370764, NUTF2P6, ENSG00000261315, SPRED1, RASGRP1, ENSG00000175779, AC013652.2, EIF2AK4, BMF, AC020658.4, ENSG00000279409, RNA5SP392, VPS18, LTK, RPAP1, EHD4, TMEM87A,
GANC, RNU6-188P, UBR1, TMEM62, RNU1-119P, RNU1-78P, SHF, AC051619.8, SLC28A2, AC068722.2, RNU6-1014P, AC073941.1, DUT, DUT-AS1, DTWD1, RNA5SP395, ENSG00000273674, AC073964.1, GLDN, DMXL2, LYSMD2, ENSG00000259632, MAPK6, MAPK6-DT, MYO5A,
MIR628, CCPG1, PIERCE2, AC090518.1, AC084781.1, ENSG00000278513, RPL21P14, ENSG00000277413, RORA-AS2, AC100839.2, TLN2, MIR190A, AC079328.2, AC007950.1, ZNF609, AC013553.3, RNU5A-1, DENND4A, ENSG00000289992, RPL4, AAGAB, IQCH, PIAS1, CLN6, ENSG00000289525,
AC009269.3, LARP6, PKM, HEXA, HEXA-AS1, ENSG00000260729, CD276, STRA6, UBL7, UBL7-DT, PRMT2IP, TMEM266-AS1, ISL2, RN7SL278P, AC090181.2, TSPAN3, ENSG00000259562, HYKK, CHRNB4, MORF4L1, ABHD17C, AC023302.1, ENSG00000279834, ENSG00000237550, UBE2Q2P2,
ENSG00000259637, CPEB1, CPEB1-AS1, ENSG00000259315, ENSG00000279758, SNHG21, AC105339.6, HOMER2, ZSCAN2, ENSG00000291212, ENSG00000259630, AC087286.4, AEN, RHCG, PLIN1, RNU7-111P, GDPGP1, CIB1, ENSG00000284626, ZNF774, IQGAP1, AC021422.1, BLM, CRTC3-AS1, PRC1-AS1,
ENSG00000258741, ENSG00000272888, ENSG00000288872, AC103996.3, ENSG00000285700, ENSG00000280048, ENSG00000259275, ARRDC4, LYSMD4, ENSG00000279588, LRRK1, ALDH1A3-AS1, SELENOS, MPG, ENSG00000290010, LUC7L, MRPL28, PGAP6, RPL23AP5, ENSG00000230428, UQCC4, MAPK8IP3, MSRB1, NHERF2, MIR6511B1,
RAB26, ABCA3, SRRM2, SRRM2-AS1, PRSS22, AC003965.2, LOC101929566, ZNF205, ZNF213, ZNF213-AS1, AC108134.2, NAA60, ENSG00000263212, IFT38, ZNF500, UBN1, ALG1, NAGPA, ENSG00000140650, TMEM186, ENSG00000260350, HAPSTR1, TEKT5, MIR548H2, RSL1D1,
ENSG00000263307, ENSG00000175604, CPPED1, ENSG00000262801, BFAR, AC026401.1, ENSG00000279415, ENSG00000279620, AC009152.6, XYLT1, SYT17, ACSM5, LDAF1, DNAH3, AC005632.6, OTOA, EEF2K, PALB2, DCTN5, LOC100421173, IL4R, AC106739.1, XPO6, IL27, ENSG00000290680,
GDPD3, CORO1A, SEPHS2, AC116348.3, ENSG00000288983, PHKG2, ENSG00000280211, MIR762HG, STX4, ZNF668, AC135050.4, AC093520.1, COX6A2, AC026471.5, TGFB1I1, AC074050.2, CLUHP3, ZNF267, ENSG00000260450, SIAH1, ENSG00000279356, BRD7, AC007493.2, NOD2, LINC02168,
ENSG00000261190, ENSG00000279764, NUP93, HERPUD1, CCL22, CX3CL1, CCL17, POLR2C, RNU6-20P, RNU6-103P, AC010542.2, EXOC3L1, FHOD1, PDF, LOC100420066, DDX19B, ENSG00000260537, CMTR2, LOC102723786, AC010547.2, TAT-AS1, ZNF821, AC009127.1, ENSG00000279757, PSMD7,
PSMD7-DT, CTRB1, TMEM170A, ENSG00000261717, AC025287.3, ENSG00000279378, C16orf46-AS1, ENSG00000279476, ENSG00000197943, RN7SKP190, LOC101928417, SLC38A8, MEAK7, ENSG00000261471, KIAA0513, ENSG00000289551, AC092275.1, MIR5093, AC092127.1, CLMB, MIR6774, AC092723.3, AC136285.3, MAP1LC3B, SLC7A5,
AC138512.1, SNAI3, CBFA2T3, AC135782.2, ENSG00000197912, DPEP1, TCF25, AC015853.2, ENSG00000262708, LOC101927727, ENSG00000235361, AC090617.2, ENSG00000278941, PAFAH1B1, CLUH, AC005696.1, P2RX5, P2RX5-TAX1BP3, ZZEF1, CYB5D2, RN7SL774P, CXCL16, SCIMP, LOC105371509, ENSG00000244283,
RNASEK-C17orf49, ENSG00000215067, RNASEK, DVL2, EIF5A, TMEM95, AC026954.3, ENSG00000262492, ENSG00000275011, AC135178.4, TTC19, ZSWIM7, AC093484.2, TNFRSF13B, LINC03227, LINC02090, ATPAF2, AC107982.2, ENSG00000262074, ENSG00000227078, ALDH3A2, ENSG00000265453, ITM2BP1, LOC124900402, TMEM97,
TNFAIP1, ALDOC, RPL23A, PHF12, ENSG00000265743, MIR4733, ENSG00000278977, ENSG00000264164, RHOT1, LNCMB1, AC005899.8, MYO1D-DT, CCL7, ENSG00000267315, SLFN12L, SLFN14, PEX12, AP2B1, AC015849.3, ENSG00000271013, ENSG00000275688, CCL15, CCL3-AS1, CCL3, CCL3L3,
ENSG00000275613, AC243585.1, MIR4734, AC006449.6, CWC25, MIR4727, RPL19, IKZF3, PSMD3, IGFBP4, ENSG00000279806, LOC105371773, ENSG00000279775, ENSG00000291165, KRTAP4-8, KRTAP4-11, KRT17, EIF1, KLHL11, HCRT, ENSG00000280295, STAT3, ATP6V0A1, VPS25, PSME3,
AARSD1, PTGES3L-AARSD1, RUNDC1, PTGES3L, TMEM106A, MEOX1, WHSC1L2P, MPP3, PYY, NAGS, TMUB2, ASB16-AS1, SLC25A39, LOC124904009, PLCD3, ACBD4, HEXIM2-AS2, CR936218.1, WNT3, ENSG00000262879, MYL4, AC068234.3, OSBPL7, AC018521.7, NFE2L1-DT,
HOXB9, MIR196A1, RN7SL125P, CALCOCO2, ATP5MC1, SLC35B1, AC015795.1, ENSG00000250282, LOC101927253, ENSG00000278963, RNU6-1158P, AC015912.1, SCPEP1, ENSG00000286732, RN7SKP94, AC015845.2, MIR142, SUPT4H1, ENSG00000285897, MTMR4, ENSG00000289147, RNU1-108P, TRIM37, LOC124904039, MIR21,
RNU6-450P, SCARNA20, H3P42, RPL23AP74, BCAS3-AS1, AC005884.2, BRIP1, ENSG00000279133, LOC105371856, PSMC5, FTSJ3, ICAM2, ERN1, ENSG00000289957, SNORD104, SNHG25, SNORA50C, ENSG00000281311, ENSG00000271779, AMZ2P1, CEP112, RNU6-928P, PSMD12, ABCA5, KCNJ16,
ENSG00000228639, LINC00469, CD300A, CD300E, FDXR, HID1, CDR2L, ATP5PD, KCTD2, ARMC7, RNU6-938P, ERLN, ITGB4, WBP2, PRPSAP1, SPHK1, SNORD1B, MXRA7, AC005837.4, ENSG00000280122, SEPTIN9-DT, LOC400622, RNU6-638P, USP36, ENGASE,
CBX4, TBC1D16, GAA, CARD14, SLC26A11, SGSH, AC127496.5, MIR1250, TSPAN10, PPP1R27, P4HB, AC145207.2, PCYT2, MAFG-AS1, CENPX, AC129510.2, CSNK1D, TEX19, ENSG00000262147, AC130371.1, LINC01925, YES1, EMILIN2, ENSG00000289061, ENSG00000266397,
GAPLINC, ENSG00000266373, DLGAP1, LINC00667, ENSG00000264575, AP001496.2, PTPRM, LOC124904242, ENSG00000263627, TXNDC2, AP005271.1, CHMP1B, AP001269.4, ENSG00000267661, RNU6-324P, ENSG00000267162, AP005264.4, CEP192, ENSG00000266969, RNU6-1210P, LINC01444, MIR133A1, RNU6-702P, NPC1, CDH2,
ENSG00000266296, ENSG00000271238, DSG1-AS1, PGDP1, MIR3975, ENSG00000267797, RPRD1A, ELP2, SLC39A6, ENSG00000288917, TPGS2, KIAA1328, MIR924HG, PIK3C3, EPG5, RPL17-C18orf32, RPL17, SNORD58B, SRP72P1, SKA1, MRO, LINC01919, SNORA37, ENSG00000264350, DYNAPP2,
TCF4-AS1, FECH, ENSG00000231544, ENSG00000267396, AC105105.1, PMAIP1, ENSG00000267597, PHLPP1, AC022726.1, AC022726.2, VPS4B, SERPINB2, SERPINB10, CCDC102B, LINC01909, ENSG00000278971, ENSG00000264388, AC103808.2, LOC105372209, AC009716.1, ENSG00000266256, RPL26P35, CTDP1, CTDP1-DT, AC068473.5,
AC114341.2, MISP, ARHGAP45, SBNO2, FAM174C, DAZAP1, UQCR11, ENSG00000267059, TCF3, DOT1L, ENSG00000105694, RN7SL121P, ENSG00000266959, ENSG00000279590, AC004637.1, PIP5K1C, APBA3, MRPL54, ATCAY, SNORD37, ZBTB7A, EBI3, FEM1A, AC005523.1, HSD11B1L,
LONP1, NDUFA11, ENSG00000267740, RFX2-AS1, KHSRP, SLC25A23, TNFSF9, TNFSF14, FCER2, MYO1F, NFILZ, ZNF562, OLFM2, SHFL, ANGPTL6, MIR4322, S1PR2, ICAM5, CDC37, MIR1181, PDE4A, DNM2, MIR638, LDLR, ECSIT,
ELOF1, FBXW9, RTBDN-AS1, RAD23A, AC092069.1, IER2, ZSWIM4, RFX1, AC022098.4, ENSG00000267147, DDX39A, CASP14, RNU6-782P, BRD4, CLEC4OP, ENSG00000291059, ENSG00000267517, AC008894.1, AP1M1, AC020911.3, EPS15L1, ENSG00000279748, RN7SL823P, MRPL34, ANO8
